GO term: regulation of cell cycle phase transition
Species: Mus musculus
Database: Gene Ontology annotations
Description: Any process that modulates the frequency, rate or extent of cell cycle phase transition.
Identifier: GO:1901987
Synonyms: cell cycle control; regulation of cell cycle transition
Parent terms: is a regulation of cell cycle process
Regulates: regulates cell cycle phase transition
Child terms with annotated genes: regulation of cell cycle checkpoint (47); negative regulation of cell cycle phase transition (232); positive regulation of cell cycle phase transition (120); regulation of mitotic cell cycle phase transition (340); regulation of meiotic cell cycle phase transition (13); regulation of metaphase/anaphase transition of cell cycle (93); regulation of cell cycle G2/M phase transition (123); regulation of cell cycle G1/S phase transition (186)
Aspect: biological process
Further genes annotated only to more specific terms: 436
Evidence codes: IBA biological aspect of ancestor; IDA direct assay; IEA electronic annotation

Genes annotated directly (5):
- Atad5 (ATPase family, AAA domain containing 5): involved in, IEA
- Cdk5 (cyclin dependent kinase 5): involved in, IBA
- Dbf4 (DBF4 zinc finger): involved in, IBA
- Six3 (sine oculis-related homeobox 3): involved in, IDA PMID:17576749
- Xpc (xeroderma pigmentosum, complementation group C): involved in, IEA
